apelin receptor signaling pathway (GO:0060183)
Homo sapiens, miEAA, GO Annotations indirect mature

microRNAs (32):
hsa-miR-10b-5p, hsa-miR-1199-5p, hsa-miR-125b-5p, hsa-miR-1271-3p, hsa-miR-148a-3p, hsa-miR-148b-3p, hsa-miR-152-3p, hsa-miR-16-5p, hsa-miR-224-5p, hsa-miR-30b-5p, hsa-miR-30c-5p, hsa-miR-3127-3p, hsa-miR-33b-3p, hsa-miR-361-3p, hsa-miR-4264, hsa-miR-4286, hsa-miR-4474-5p, hsa-miR-4537, hsa-miR-4662a-5p, hsa-miR-4713-5p, hsa-miR-4797-3p, hsa-miR-515-3p, hsa-miR-519e-3p, hsa-miR-550a-3-5p, hsa-miR-550a-5p,
hsa-miR-5708, hsa-miR-629-3p, hsa-miR-6729-3p, hsa-miR-6734-3p, hsa-miR-6751-3p, hsa-miR-6756-3p, hsa-miR-6867-3p
